Phenotype: abnormal protein localization to nuclear envelope during vegetative growth
Species: Schizosaccharomyces pombe
Database: PomBase single-locus phenotype annotations
Description: A cell phenotype observed in the vegetative growth phase of the life cycle in which the localization of a protein to the nuclear envelope is abnormal.
Identifier: FYPO:0004885
Synonyms: abnormal protein localisation to nuclear envelope during vegetative growth
Parent terms: is a abnormal protein localization to nucleus during vegetative growth
Child terms with annotated genes: abolished protein localization to nuclear envelope during vegetative growth (3); decreased protein localization to nuclear envelope during vegetative growth (1)

Genes whose perturbation gives this phenotype (1):
- bqt4 (integral nuclear inner membrane protein Bqt4): bqt4delta (deletion, microscopy) PMID:19948484

Further genes annotated to more specific terms (2):
rap1, lem2
